ATM (Homo sapiens): relations recorded in curated interaction databases

ATM interacts with AATF (IntAct/HPRD) [PMID 17157788]; ABL1 (IntAct/DIP/BioGRID/HPRD) [PMID 9168116, 9168117, 10212258, 11375976, 17409407, 20798688]; ACTL6B (IntAct/BioGRID) [PMID 25640309]; ADGRG2 (BioGRID/HPRD) [PMID 15174051, 33961781]; ADRA1B (HPRD) [PMID 15174051]; AGA (HPRD) [PMID 15174051]; AHSG (HPRD) [PMID 15174051]; ALB (IntAct/BioGRID/HPRD) [PMID 15174051]; AMIGO1 (BioGRID) [PMID 33961781]; AMPD3 (HPRD) [PMID 15174051]; AP1B1 (BioGRID/HPRD) [PMID 9707615, 10608806]; AP1M1 (HPRD) [PMID 15174051]; AP2B1 (HPRD) [PMID 9707615]; AP3B1 (BioGRID) [PMID 10608806]; AP3B2 (HPRD) [PMID 9707615]; AP4E1 (HPRD) [PMID 15174051]; APLNR (IntAct/BioGRID) [PMID 28514442]; APOA1 (HPRD) [PMID 15174051]; APOA2 (HPRD) [PMID 15174051]; APOA4 (HPRD) [PMID 15174051]; APOC1 (HPRD) [PMID 15174051]; APOC2 (HPRD) [PMID 15174051]; APOC3 (HPRD) [PMID 15174051]; APOE (HPRD) [PMID 15174051]; ATF1 (BIND) [PMID 15806162].
ATM interacts with ATF2 (BIND/BioGRID) [PMID 15546613, 15916964, 18397884]; ATG16L1 (BioGRID) [PMID 29634390]; ATMIN (IntAct/BioGRID) [PMID 17525732, 25092319]; ATR (BioGRID) [PMID 10608806, 17124492]; ATRIP (BIND/BioGRID/HPRD) [PMID 15758953]; AVEN (BioGRID) [PMID 18571408]; AVPR2 (BioGRID) [PMID 33961781]; BAG6 (IntAct/BioGRID) [PMID 26496610]; BANP (BioGRID) [PMID 25299772]; BAZ1A (BioGRID) [PMID 24800743]; BAZ1B (BioGRID) [PMID 24800743]; BBC3 (HPRD) [PMID 15174051]; BCAS3 (IntAct/BioGRID) [PMID 25640309]; BCAS4 (BioGRID) [PMID 25640309]; BCL10 (BioGRID) [PMID 24732096]; BCL3 (BIND) [PMID 15829968]; BHLHE41 (IntAct/BioGRID) [PMID 26496610]; BID (BIND) [PMID 16122425, 16122426]; BLM (BioGRID/HPRD) [PMID 10783165, 11877377, 12034743, 29523790]; BMI1 (BioGRID) [PMID 20668194, 21676867]; BRAT1 (IntAct/BioGRID) [PMID 16452482]; BRCA1 (BIND/IntAct/BioGRID/HPRD) [PMID 10550055, 10608806, 10783165, 10866324, 11114888, 11877377 and 4 more]; BRCA2 (BioGRID) [PMID 15199141]; BRD4 (BioGRID) [PMID 32416067]; BSG (IntAct/BioGRID) [PMID 26186194, 28514442, 33961781].
ATM interacts with C5AR1 (BioGRID) [PMID 33961781]; C5AR2 (IntAct/BioGRID) [PMID 28514442]; CABLES1 (HPRD) [PMID 15174051]; CAMTA1 (HPRD) [PMID 15174051]; CBL (BioGRID) [PMID 31315051]; CD274 (IntAct/BioGRID) [PMID 26186194, 28514442, 33961781]; CD70 (IntAct/BioGRID) [PMID 28514442, 33961781]; CD80 (BioGRID) [PMID 33961781]; CD99L2 (IntAct/BioGRID) [PMID 26496610]; CDC45 (HPRD) [PMID 15174051]; CDC6 (BioGRID) [PMID 20048340]; CDCP1 (HPRD) [PMID 15174051]; CDK9 (BioGRID) [PMID 24957606]; CDKN1A (BioGRID) [PMID 16952553]; CDKN2C (BioGRID) [PMID 15680327]; CDX2 (BioGRID) [PMID 30089259]; CEP44 (HPRD) [PMID 15174051]; CFB (HPRD) [PMID 15174051]; CFD (HPRD) [PMID 15174051]; CFH (HPRD) [PMID 15174051]; CHD4 (BioGRID) [PMID 21219611]; CHEK1 (BioGRID/HPRD) [PMID 10608806, 11390642, 12676583]; CHEK2 (BIND/BioGRID/HPRD) [PMID 10713094, 10744722, 10973490, 11901158, 15064416, 15790808 and 1 more]; CHKB (HPRD) [PMID 15174051]; CHUK (BIND/BioGRID) [PMID 15494311, 15808510, 32731169].
ATM interacts with CLCA2 (HPRD) [PMID 15174051]; CNOT1 (HPRD) [PMID 15174051]; COP1 (IntAct) [PMID 20843328]; COPS5 (BioGRID) [PMID 24710276]; CRB1 (HPRD) [PMID 15174051]; CREB1 (BIND/BioGRID/HPRD) [PMID 15073328, 15806162, 16293623, 17209043]; CREBBP (BIND) [PMID 15808510]; CROT (HPRD) [PMID 15174051]; CRX (IntAct/BioGRID) [PMID 27107012]; CSNK1D (BioGRID) [PMID 22976441]; CST3 (HPRD) [PMID 15174051]; CTDP1 (IntAct/BioGRID) [PMID 31240132]; CTNNB1 (BIND) [PMID 15592430, 15829968]; CTSL (HPRD) [PMID 15174051]; CTTN (BioGRID) [PMID 30562756]; CUL3 (BioGRID) [PMID 35563538]; CXCR4 (BioGRID) [PMID 33961781]; CXXC5 (BioGRID) [PMID 19557330]; CYB5B (BioGRID) [PMID 33961781]; CYREN (BioGRID) [PMID 30017584]; DAXX (BioGRID) [PMID 23405218]; DCAF1 (BioGRID) [PMID 22184063]; DCAF13 (IntAct/BioGRID) [PMID 26496610]; DCD (HPRD) [PMID 15174051]; DCK (BioGRID) [PMID 22850745].
ATM interacts with DCLRE1A (BioGRID) [PMID 18848520]; DCLRE1C (BioGRID/HPRD) [PMID 15456891]; DDX1 (BioGRID) [PMID 18710941]; DERL1 (HPRD) [PMID 15174051]; DGKG (HPRD) [PMID 15174051]; DICER1 (HPRD) [PMID 15174051]; DMD (HPRD) [PMID 15174051]; DNAJC7 (BioGRID) [PMID 33957083]; DRD4 (BioGRID) [PMID 33961781]; DYRK2 (BioGRID) [PMID 19965871]; E2F1 (BIND/BioGRID/HPRD) [PMID 11459832, 11799067, 12808131, 15574337]; E2F2 (BIND) [PMID 15574337]; E2F3 (BIND) [PMID 15574337]; E2F4 (BIND) [PMID 11799067, 15525513, 15782160]; E4F1 (BioGRID) [PMID 10608806]; EDEM1 (BioGRID) [PMID 32423001]; EDNRB (IntAct/BioGRID) [PMID 28514442, 33961781]; EEF1E1 (BIND/HPRD) [PMID 15680327]; EFNA4 (BioGRID) [PMID 33961781]; EIF3E (BioGRID) [PMID 22508697]; EIF4EBP1 (BioGRID/HPRD) [PMID 9806882, 10608806, 10713094]; ELAVL1 (BioGRID) [PMID 19322201]; ELK1 (BIND) [PMID 15806162]; EP300 (BIND) [PMID 15494311]; EP400 (BioGRID) [PMID 27814680].
ATM interacts with ERBB2 (BIND) [PMID 15380516]; ERCC3 (BIND) [PMID 15893730]; ERRFI1 (IntAct/BioGRID) [PMID 25640309, 28842482]; ESR1 (BIND) [PMID 15808510]; ESR2 (BioGRID) [PMID 29509190]; ESRRG (IntAct/BioGRID) [PMID 32296183]; ESX1 (BIND) [PMID 15897875]; EXO1 (BioGRID) [PMID 20019063]; F2 (HPRD) [PMID 15174051]; F7 (HPRD) [PMID 15174051]; FAM234A (BioGRID) [PMID 33961781]; FANCD2 (BioGRID/HPRD) [PMID 12086603, 12607005, 14499622]; FANCI (BioGRID) [PMID 17478428]; FBXO31 (IntAct/DIP) [PMID 19412162]; FECH (IntAct/BioGRID) [PMID 25640309]; FGA (HPRD) [PMID 15174051]; FN1 (HPRD) [PMID 15174051]; FOXO1 (BioGRID) [PMID 27559048]; FOXO3 (BioGRID) [PMID 18344987]; FPR1 (BioGRID) [PMID 33961781]; GABBR1 (HPRD) [PMID 15174051]; GAPDHS (BioGRID) [PMID 33961781]; GARIN5B (HPRD) [PMID 15174051]; GCGR (BioGRID) [PMID 33961781]; GCN1 (HPRD) [PMID 15174051].
ATM interacts with GFAP (HPRD) [PMID 15174051]; GJC2 (HPRD) [PMID 15174051]; GMNN (IntAct/BioGRID) [PMID 26496610]; GNA11 (BioGRID) [PMID 26186194]; GPR17 (BioGRID) [PMID 33961781]; GPR182 (BioGRID) [PMID 33961781]; GPR45 (BioGRID) [PMID 33961781]; GRAP2 (HPRD) [PMID 15174051]; GSN (HPRD) [PMID 15174051]; GTF2B (BIND) [PMID 15897875]; H1-2 (BioGRID) [PMID 29844578]; H2AP (BioGRID) [PMID 33961781]; H2AX (BIND/IntAct/DIP/BioGRID/HPRD) [PMID 9488723, 15064416, 16858402, 18344987, 20081839, 21676867 and 8 more]; H3-4 (BIND) [PMID 15494311]; H3C1 (BioGRID) [PMID 20081839]; H3C10 (BioGRID) [PMID 20081839]; H3C11 (BioGRID) [PMID 20081839]; H3C12 (BioGRID) [PMID 20081839]; H3C2 (BioGRID) [PMID 20081839]; H3C3 (BioGRID) [PMID 20081839]; H3C4 (BioGRID) [PMID 20081839]; H3C6 (BioGRID) [PMID 20081839]; H3C7 (BioGRID) [PMID 20081839]; H3C8 (BioGRID) [PMID 20081839]; HCST (BioGRID) [PMID 33961781].
ATM interacts with HDAC1 (BioGRID) [PMID 10531300]; HDAC3 (BIND) [PMID 15494311, 15829968]; HDAC6 (BioGRID) [PMID 23703321]; HIF1A (BioGRID) [PMID 21095582]; HLA-A (BioGRID) [PMID 20064447]; HMGA2 (IntAct) [PMID 26045162]; HNF4A (BIND) [PMID 14988562]; HNRNPUL1 (BioGRID) [PMID 18480432]; HP (HPRD) [PMID 15174051]; HPX (HPRD) [PMID 15174051]; HSPA8 (IntAct/BioGRID) [PMID 25640309]; HTR6 (BioGRID) [PMID 23027611]; HUWE1 (BioGRID) [PMID 17478428, 22213803]; IFI35 (BIND) [PMID 15380516]; IGDCC4 (HPRD) [PMID 15174051]; IGHG1 (HPRD) [PMID 15174051]; IGHM (BioGRID) [PMID 33961781]; IGKC (HPRD) [PMID 15174051]; IK (BioGRID) [PMID 32377397]; IKBKB (BIND/BioGRID) [PMID 15494311, 32731169]; IKBKG (IntAct/BioGRID) [PMID 16497931, 18583959, 19079347, 24457965, 28202068, 30254148 and 1 more]; IL24 (IntAct/BioGRID) [PMID 25640309]; ITGA2 (HPRD) [PMID 15174051]; ITGB5 (HPRD) [PMID 15174051]; ITIH1 (HPRD) [PMID 15174051].
ATM interacts with JARID2 (HPRD) [PMID 15174051]; JUN (BIND) [PMID 15546613, 15806162]; KAT5 (BIND/BioGRID/HPRD) [PMID 15829968, 16141325, 19783983, 21704408]; KAT8 (BioGRID) [PMID 15923642]; KCNMA1 (HPRD) [PMID 15174051]; KDM2A (BioGRID) [PMID 25823024]; KLF2 (BIND) [PMID 15735666]; KLK3 (HPRD) [PMID 15174051]; KPNA1 (BioGRID) [PMID 15929992]; KPNA3 (BioGRID) [PMID 15929992]; KPNA5 (BioGRID) [PMID 15929992]; KPNB1 (BioGRID) [PMID 15929992]; KRT1 (HPRD) [PMID 15174051]; KRT10 (HPRD) [PMID 15174051]; KRT13 (HPRD) [PMID 15174051]; KRT14 (HPRD) [PMID 15174051]; KRT16 (HPRD) [PMID 15174051]; KRT5 (HPRD) [PMID 15174051]; KRT6A (HPRD) [PMID 15174051]; KRT6B (HPRD) [PMID 15174051]; KRT9 (HPRD) [PMID 15174051]; LAT (HPRD) [PMID 15174051]; LCOR (IntAct) [PMID 35914814]; LDB3 (HPRD) [PMID 15174051]; LIG4 (BioGRID) [PMID 10608806].
ATM interacts with LMNA (BioGRID) [PMID 30419336]; LPAR4 (IntAct/BioGRID) [PMID 28514442, 33961781]; LPAR6 (BioGRID) [PMID 26186194]; LRRC25 (BioGRID) [PMID 33961781]; MAGEC2 (BioGRID) [PMID 23096706]; MAP1S (IntAct/BioGRID) [PMID 25640309]; MAP3K1 (BIND) [PMID 15829968]; MAP3K7 (BioGRID) [PMID 21606198, 32731169]; MAPK1 (BioGRID) [PMID 12562765]; MAPK14 (BioGRID) [PMID 12562765, 17172861]; MAPK8 (BioGRID) [PMID 12562765]; MAPT (IntAct) [PMID 35063084]; MAS1 (IntAct/BioGRID) [PMID 28514442]; MAX (BIND) [PMID 12808131]; MBD1 (BIND) [PMID 14633992]; MBD2 (BIND) [PMID 14633992]; MBD3 (BIND) [PMID 14633992]; MCM2 (BioGRID) [PMID 15210935]; MCPH1 (BioGRID) [PMID 16872911, 25301947]; MDC1 (IntAct/BioGRID/HPRD) [PMID 12607005, 14519663, 18006705, 26734725, 28943310, 29656893]; MDM2 (BioGRID/HPRD) [PMID 11331603, 22976441, 27462439, 30252118]; MDM4 (HPRD) [PMID 15788536]; MECP2 (BIND) [PMID 14633992]; MED1 (BIND/BioGRID) [PMID 15989967, 17478428]; MIA2 (HPRD) [PMID 15174051].
ATM interacts with MINK1 (IntAct/BioGRID) [PMID 26496610]; MLH1 (BioGRID/HPRD) [PMID 10783165, 11877377]; MLNR (BioGRID) [PMID 33961781]; MRE11 (BIND/BioGRID/HPRD) [PMID 10608806, 10783165, 11877377, 12607005, 15758953, 30089259]; MSH2 (BioGRID/HPRD) [PMID 10783165, 11877377]; MSH6 (BioGRID/HPRD) [PMID 10783165, 11877377]; MT-ND4 (IntAct/BioGRID) [PMID 25640309]; MTA3 (IntAct/BioGRID) [PMID 25640309]; MTMR3 (IntAct/BioGRID) [PMID 26496610]; MTRR (IntAct/BioGRID) [PMID 26496610]; MYC (BIND/IntAct) [PMID 12808131, 15856024, 21150319]; MYCN (BIND) [PMID 15660126]; MYL4 (HPRD) [PMID 15174051]; NABP2 (IntAct) [PMID 18449195]; NAT2 (IntAct/BioGRID) [PMID 25640309]; NBN (BIND/IntAct/DIP/BioGRID/HPRD) [PMID 10608806, 10783165, 10839544, 11877377, 12607005, 15758953 and 7 more]; NCOA3 (BIND/HPRD) [PMID 15174051, 15808510]; NCOR1 (BIND) [PMID 15829968]; NCOR2 (BIND) [PMID 15494311]; NDUFA8 (IntAct/BioGRID) [PMID 26496610]; NFE2L2 (IntAct/BioGRID) [PMID 32911434]; NFKB1 (BIND) [PMID 15494311, 15829968]; NHEJ1 (BioGRID) [PMID 18644470]; NKX3-1 (BioGRID) [PMID 23890999, 30089259]; NLRC4 (HPRD) [PMID 15174051].
ATM interacts with NOLC1 (IntAct/BioGRID) [PMID 26496610]; NOP53 (BioGRID) [PMID 27829214]; NOTCH1 (IntAct/DIP) [PMID 25895060]; NPHS1 (HPRD) [PMID 15174051]; NPM1 (BioGRID) [PMID 15082766]; NPTN (BioGRID) [PMID 33961781]; NPY2R (IntAct/BioGRID) [PMID 28514442, 33961781]; NR4A1 (IntAct/BioGRID) [PMID 25640309]; NRDC (IntAct/BioGRID) [PMID 26496610]; NREP (IntAct/BioGRID) [PMID 25640309]; NSD3 (IntAct/BioGRID) [PMID 25640309]; OBSL1 (HPRD) [PMID 15174051]; OCIAD1 (BioGRID) [PMID 33961781]; ODR4 (IntAct/BioGRID) [PMID 26496610]; OPALIN (BioGRID) [PMID 33961781]; OPRM1 (IntAct/BioGRID) [PMID 28514442, 33961781]; OR2T6 (HPRD) [PMID 15174051]; OR3A2 (HPRD) [PMID 15174051]; OR8D2 (HPRD) [PMID 15174051]; ORC2 (BIND) [PMID 15910003]; OSGIN1 (IntAct/BioGRID) [PMID 25640309]; P2RY10 (BioGRID) [PMID 33961781]; P2RY8 (IntAct/BioGRID) [PMID 26186194, 28514442, 33961781]; P3H2 (IntAct/BioGRID) [PMID 26496610]; PALB2 (HPRD) [PMID 15174051].
ATM interacts with PAN2 (BioGRID) [PMID 33097710]; PARP1 (BioGRID) [PMID 17428792]; PAXIP1 (HPRD) [PMID 15456759]; PCDH1 (HPRD) [PMID 15174051]; PCED1B (HPRD) [PMID 15174051]; PCNA (BioGRID) [PMID 22362778]; PDE4B (HPRD) [PMID 15174051]; PDZRN4 (HPRD) [PMID 15174051]; PEG3 (HPRD) [PMID 15174051]; PELI1 (BioGRID) [PMID 30952868]; PER3 (IntAct/BioGRID) [PMID 21070773]; PEX5 (IntAct/DIP/BioGRID/HPRD) [PMID 10567403, 26344566]; PF4V1 (HPRD) [PMID 15174051]; PIAS2 (BIND) [PMID 15580267]; PIDD1 (BioGRID) [PMID 22854598]; PLA2G4F (HPRD) [PMID 15174051]; PLAG1 (HPRD) [PMID 15174051]; POLR2A (BIND/BioGRID) [PMID 9168116, 15565158, 15808510, 15829968, 15899964, 24957606]; POU6F2 (HPRD) [PMID 15174051]; PPBP (HPRD) [PMID 15174051]; PPP1CA (IntAct/BioGRID) [PMID 17274640]; PPP1CC (IntAct/BioGRID) [PMID 17274640]; PPP2CA (BioGRID) [PMID 15510216]; PPP2R1A (BioGRID) [PMID 15510216]; PPP2R5C (IntAct/BioGRID) [PMID 21460856].
ATM interacts with PRG4 (HPRD) [PMID 15174051]; PRKDC (BioGRID/HPRD) [PMID 10464290, 10608806]; PRKN (BioGRID) [PMID 32029507]; PRMT8 (BioGRID) [PMID 33961781]; PRSS3 (HPRD) [PMID 15174051]; PTCH1 (BioGRID) [PMID 15142440]; PTH1R (BioGRID) [PMID 33961781]; PTH2R (BioGRID) [PMID 33961781]; PTPA (BioGRID) [PMID 16452482]; QTRT2 (HPRD) [PMID 15174051]; RAD17 (BioGRID/HPRD) [PMID 10608806, 11418864, 18344987]; RAD50 (BioGRID/HPRD) [PMID 10783165, 11877377, 12607005]; RAD51 (BioGRID/HPRD) [PMID 10212258]; RAD9A (HPRD) [PMID 12709442]; RANBP2 (HPRD) [PMID 15174051]; RANBP3 (HPRD) [PMID 15174051]; RANBP9 (BioGRID) [PMID 26943034]; RAP2A (BioGRID) [PMID 26186194]; RARA (BioGRID) [PMID 15082766]; RASSF1 (BioGRID) [PMID 10608806]; RB1 (BIND) [PMID 15716956]; RBBP8 (BioGRID/HPRD) [PMID 10608806, 10910365, 22544744, 23468639]; RBL2 (BIND) [PMID 15525513]; RBM47 (IntAct/BioGRID) [PMID 26496610]; RELA (BIND/BioGRID) [PMID 15494311, 15652748, 15660126, 24957606].
ATM interacts with RESF1 (HPRD) [PMID 15174051]; RFC1 (BioGRID/HPRD) [PMID 10783165, 11877377]; RHEB (BIND/BioGRID/HPRD) [PMID 15854902]; RIGI (BioGRID) [PMID 32513696]; RLF (HPRD) [PMID 15174051]; RNF123 (BioGRID) [PMID 29676528]; RNF20 (BioGRID) [PMID 21362549]; RNF40 (BioGRID) [PMID 21362549]; RNF8 (IntAct) [PMID 18001825]; RPA1 (BioGRID) [PMID 9725899, 10713094, 12641457]; RPA2 (DIP/BioGRID) [PMID 9725899, 10713094]; RPL11 (BioGRID) [PMID 30252118]; RPL5 (BioGRID) [PMID 30252118]; RPS6KA1 (BioGRID) [PMID 12562765]; RPS6KA3 (BioGRID) [PMID 12562765]; RRM1 (IntAct/DIP) [PMID 19015526]; RRM2B (IntAct/DIP/BioGRID) [PMID 19015526]; RSF1 (BioGRID) [PMID 24800743]; RUVBL1 (BIND/IntAct) [PMID 15829968, 20371770]; RUVBL2 (BIND) [PMID 15829968]; RYR2 (HPRD) [PMID 15174051]; SACS (HPRD) [PMID 15174051]; SCAF1 (HPRD) [PMID 15174051]; SCN2B (BioGRID) [PMID 26186194]; SCN5A (HPRD) [PMID 15174051].
ATM interacts with SEC61B (HPRD) [PMID 15174051]; SEMA6C (HPRD) [PMID 15174051]; SERPINB13 (BIND) [PMID 15829968]; SERPING1 (HPRD) [PMID 15174051]; SETX (HPRD) [PMID 15174051]; SFN (IntAct) [PMID 20843328]; SGO2 (HPRD) [PMID 15174051]; SH3BP5 (HPRD) [PMID 15174051]; SIM2 (BioGRID) [PMID 30531838]; SIN3A (IntAct/BioGRID) [PMID 35044719]; SIRT7 (BioGRID) [PMID 22586326]; SKP2 (BioGRID) [PMID 22464731]; SLA2 (HPRD) [PMID 15174051]; SLC1A5 (HPRD) [PMID 15174051]; SLC22A4 (BioGRID) [PMID 33961781]; SLC25A13 (HPRD) [PMID 15174051]; SLC9A8 (HPRD) [PMID 15174051]; SMAD7 (BioGRID) [PMID 17172861]; SMARCA4 (BioGRID) [PMID 24413084]; SMARCA5 (BioGRID) [PMID 24800743]; SMARCB1 (BioGRID) [PMID 19805520]; SMC1A (IntAct/BioGRID/HPRD) [PMID 11877376, 11877377]; SMC3 (BioGRID) [PMID 17478428]; SMURF2 (BioGRID) [PMID 33097595]; SNAI1 (BioGRID) [PMID 28067227].
ATM interacts with SNW1 (IntAct/BioGRID) [PMID 20467437]; SNX6 (BioGRID) [PMID 33961781]; SOCS1 (BioGRID) [PMID 20005840, 29991678]; SORBS3 (HPRD) [PMID 15174051]; SP1 (BIND) [PMID 11988536]; SPAST (HPRD) [PMID 15174051]; SPATA31A7 (HPRD) [PMID 15174051]; SPOP (BioGRID) [PMID 24451148, 34144977]; SPSB1 (BioGRID) [PMID 18449195]; SREBF1 (BioGRID) [PMID 20534441]; SRF (BIND) [PMID 15806162]; SRSF8 (IntAct/BioGRID) [PMID 26496610]; ST13 (HPRD) [PMID 15174051]; STAU1 (BioGRID) [PMID 30948266]; STK11 (BioGRID/HPRD) [PMID 11853558, 15713674]; TAB2 (BIND) [PMID 15829968]; TAF1 (BIND/IntAct/BioGRID) [PMID 12808131, 15899964, 15988478, 26496610]; TAOK3 (BioGRID) [PMID 17478428]; TCL1A (BioGRID) [PMID 22065599]; TDP1 (IntAct/BioGRID) [PMID 17478428, 19851285]; TELO2 (IntAct/BioGRID) [PMID 18160036, 20427287, 20801936, 34838521]; TERF1 (IntAct/DIP/BioGRID/HPRD) [PMID 11375976, 15314656, 18160036]; TERF2 (IntAct/DIP/BioGRID) [PMID 15314656]; TFF1 (IntAct/BioGRID) [PMID 25640309]; TGOLN2 (BioGRID) [PMID 35696571].
ATM interacts with THRAP3 (HPRD) [PMID 15174051]; TIAM1 (HPRD) [PMID 15174051]; TIPARP (HPRD) [PMID 11238919]; TLN2 (HPRD) [PMID 15174051]; TMEM115 (HPRD) [PMID 15174051]; TOP1 (BioGRID) [PMID 12549820]; TOP2B (BioGRID) [PMID 32015321]; TOPBP1 (BioGRID/HPRD) [PMID 11756551, 19023333]; TP53 (BIND/IntAct/DIP/BioGRID/HPRD) [PMID 9765199, 9843217, 10608806, 10713094, 10744722, 10864201 and 25 more]; TP53BP1 (IntAct/BioGRID/HPRD) [PMID 11042216, 12447390, 12697768, 15456759, 18996087, 20010693 and 3 more]; TPT1 (IntAct/DIP/BioGRID) [PMID 22451927]; TRAF6 (BioGRID) [PMID 20932475]; TRAPPC11 (HPRD) [PMID 15174051]; TREX1 (HPRD) [PMID 15758953]; TRIM28 (BioGRID) [PMID 23096706, 28249048]; TRIM29 (BioGRID) [PMID 26095369]; TRIM37 (BioGRID) [PMID 30254148, 32572790]; TRIM67 (BioGRID) [PMID 36215168]; TSC22D1 (HPRD) [PMID 15174051]; TTI1 (IntAct/BioGRID) [PMID 20427287, 20810650, 34838521]; TTI2 (IntAct) [PMID 20810650]; TTN (HPRD) [PMID 15174051]; TTPAL (HPRD) [PMID 15174051]; TTR (HPRD) [PMID 15174051]; TXN (BioGRID) [PMID 33338048].
ATM interacts with UBE2D1 (BIND) [PMID 15494311]; UCHL3 (BioGRID) [PMID 27941124]; UCK1 (BioGRID) [PMID 31938050]; UNC93B1 (IntAct/BioGRID) [PMID 30833792]; UPF1 (BIND) [PMID 15175154]; USP28 (BioGRID) [PMID 31938050]; USP34 (BioGRID) [PMID 17478428]; USP37 (BioGRID) [PMID 34606619]; UTP15 (IntAct/BioGRID) [PMID 26496610]; VHL (IntAct/BioGRID) [PMID 16678111, 17353931]; VIRMA (BioGRID) [PMID 29507755]; WRN (BioGRID/HPRD) [PMID 10608806]; WWOX (BioGRID) [PMID 25331887, 26675548]; XPA (BioGRID/HPRD) [PMID 16540648]; XPC (BioGRID) [PMID 19805520, 23422745]; XRCC5 (BIND/BioGRID/HPRD) [PMID 15758953, 15910003, 17171639, 30017584]; YWHAE (BIND) [PMID 15494311]; YWHAZ (IntAct/BioGRID) [PMID 30021884]; ZBTB17 (BIND) [PMID 15856024]; ZBTB33 (BIND) [PMID 15543138]; ZEB1 (BioGRID) [PMID 25086746]; ZER1 (IntAct/BioGRID) [PMID 26496610]; ZNF148 (BioGRID) [PMID 16952553]; ZNF232 (HPRD) [PMID 15174051]; ZNF292 (HPRD) [PMID 15174051].
ATM interacts with ZNF821 (IntAct/BioGRID) [PMID 25640309]; ZRANB1 (BioGRID) [PMID 35944360].
ATM is in a complex with BLM (CORUM) [PMID 10783165]; BRCA1 (CORUM) [PMID 10783165]; FANCD2 (CORUM) [PMID 12607005]; MDC1 (CORUM) [PMID 12607005]; MLH1 (CORUM) [PMID 10783165]; MRE11 (CORUM) [PMID 10783165, 12607005]; MSH2 (CORUM) [PMID 10783165]; MSH6 (CORUM) [PMID 10783165]; NBN (CORUM) [PMID 10783165, 10839544, 12607005]; RAD50 (CORUM) [PMID 10783165, 12607005]; RFC1 (CORUM) [PMID 10783165]; RFC2 (CORUM) [PMID 10783165]; RFC4 (CORUM) [PMID 10783165].